Organism: Homo sapiens
Source: Harmonizome
Gene-disease associations sourced from curated repositories, GWAS catalogues, animal models and the scientific literature

## Cerebrovascular Infarction
Genes: SERPINE1

## Growth Hormone Deficiency With Pituitary Anomalies
Genes: HESX1

## Hereditary Renal Cancer Associated 1
Genes: RNF139, VHL

## Psoriatic Arthritis, Susceptibility To (Finding)
Genes: LTA, NOD2

## Chromosome 9P Deletion Syndrome
Genes: AMT, FREM1, GLDC, INSL4

## Autoimmune Limbic Encephalitis
Genes: CNTNAP2, GAD2, LGI1

## Cavitary Optic Disc Anomalies
Genes: MMP19

## Invasive Non-Typhoidal Salmonellosis
Genes: NDRG1, NTS, STAT4

## Central Nervous System Germinoma
Genes: CDH1, JMJD1C, KIT

## Benign Endometrial Stromal Neoplasm
Genes: JAZF1, SUZ12

## Scleral Staphyloma
Genes: BEST1, LCA5, PLXNA2

## Seronegative Juvenile Chronic Arthritis
Genes: HLA-A

## Acute Gastrointestinal Hemorrhage
Genes: CYP2C8, CYP2C9

## Tetraamelia Syndrome, Autosomal Recessive
Genes: WNT3

## Ochronosis, Hereditary
Genes: HGD

## Transformed Non-Hodgkin Lymphoma
Genes: NCOR2

## Non-Radiographic Axial Spondyloarthritis
Genes: ACR, CRP, HLA-B, IL17A, TNF

## Juvenile Pyruvate Dehydrogenase Complex Deficiency Disease
Genes: PDHA1, PDHB

## Recessive Sensorineural Hearing Loss
Genes: GJB2, MYO7A, SLC26A4, TMC1

## Desmoid Disease, Hereditary
Genes: APC, CTNNB1

## Partial Adenosine Deaminase Deficiency
Genes: ADA, PKIG

## Interleukin 2 Receptor, Alpha, Deficiency Of
Genes: FOXP3, IL10, IL2, IL2RA

## Metastatic Oral Cavity Squamous Cell Carcinoma
Genes: ERBB4

## Diplegic Infantile Cerebral Palsy
Genes: POMC

## Abnormality Of The Periungual Region
An abnormality of the region around the nails of the fingers or toes. (Human Phenotype Ontology, HP_0100803)
Genes: NFKB2

## Incomplete Male Pseudohermaphroditism
Genes: LHCGR

## Cerebral Herniation
Genes: ALB

## Spectrin-Associated Autosomal Recessive Cerebellar Ataxia
Genes: SPTBN2

## Adhesion Of Pleura
Genes: IFNG, NPC1, TNF

## (Non-Specific) Purulent Meningitis
Genes: B2M, CALCA, CRP, FCGR1A, TNF, UROD


Collection: DisGeNET Gene-Disease Associations
